Organism: Homo sapiens
Source: Harmonizome dataset COMPARTMENTS Text-mining Protein Localization Evidence Scores
Set type: cellular component
Association: protein-cellular component associations from automated text-mining of biomedical literature
Measurement: association by text-mining

Genes (1453):
FN1, BGLAP, TGFB1, ACAN, ALPL, ALPG, ALPP, COL1A2, MMP2, MMP1, TIMP1, MMP9, COL1A1, MMP13, DCN, BMP2, SPP1, CCN2, SOX9, COL2A1, MMP3, PTH, RUNX2, VWF, FGF2,
TIMP2, ALB, TNC, BGN, LOX, SEBOX, IBSP, IGF1, MMP14, SPARC, ITGA2, NID1, CD44, COL18A1, IL1B, SERPINH1, GP6, COL3A1, SMAD2, TNF, COMP, ACE, TNFRSF11B, MMP8, COL4A5,
VCAN, BMP7, TGFB3, COL4A3, FMOD, SP7, SMAD3, VEGFA, CD34, COL10A1, COL7A1, LUM, IL6, PLG, INS, CCL2, TGFB2, SELP, F3, ITGA2B, IVD, F8, COL6A1, CTSK, COL4A1,
IHH, DDR2, SERPINE1, PDGFB, SMAD7, TIMP3, DDR1, MMP7, COL5A1, HBA2, ELN, HBA1, ADAMTS5, COL17A1, ADAMTS4, F2R, CD68, COL11A1, CD4, PPBP, ACP3, COL6A3, PCNA, AKT1, FGF1,
PTHLH, COL11A2P1, COL11A2, BMP1, IL1A, CDH1, CSN1S1, PF4, THBS1, PEPD, COL4A4, COL9A2, MUL1, TNFSF11, EDA, PLAU, F2, COL9A1, ICAM1, COL6A2, COL5A2, ADAMTS3, FBN1, MATN1, NOS3,
TSPO, PTGS2, PCLAF, FGF7, THY1, ITGB1, JUN, SRC, APOE, BMP4, LAMB2, COL9A3, GDF5, CRP, MMP12, PLAT, IL10, TIMP4, SOST, PRG4, COL4A2, DSPP, CXCL12, VCAM1, ITGA1,
MPO, SOD2, COL14A1, TGFBR2, KERA, TNMD, IL17A, PLOD2, PPARG, ITGA5, SDC2, SERPINC1, P3H1, CD36, LEP, GOT1, CRTAP, MBL2, SFTPD, COL4A6, GOT2, NGF, MEOX2, ITGB3, BMP6,
FOXP3, EDN1, MRC2, ACHE, ELANE, NPPA, IL4, VCL, CD79A, CTSS, ESR1, ITGA6, THBS2, VDR, REN, MGP, PLCG2, GDF6, TNXA, TNXB, HPX, SOX5, CALCA, SOX6, GJA1,
IGFBP3, ACTB, SYK, MATN3, CTSB, PTGS1, MMP25, NR3C2, TF, ACTG1, COL8A1, SMAD4, CXCL8, IL1RN, AGTR1, CASP3, FOS, HGF, S100A4, ANGPT1, CCR2, FCN2, OSM, KNG1, COLQ,
MAPK8, FLT1, NID2, EDNRA, ITGAM, GLB1, NOG, TGFBR1, COL8A2, AAAS, TBXAS1, ANXA5, CAT, STAT3, MET, TBXA2R, MATK, POSTN, MAPK3, CMA1, LGALS3, CSF2, GAPDH, ITGA4, SRY,
BMP3, GDF7, LOXL2, CHAD, TP53, TNFRSF1B, OGN, PLOD1, IVL, COL13A1, FLG, PXN, C1S, AMELX, EGFR, CCL3, DNTT, CD40LG, AMELY, HIF1A, HAPLN1, HBEGF, RAC3, RAC1, DKK1,
MAPK14, ESAM, PGF, MMP16, CCND1, PLOD3, PLCL1, LYZ, CDH2, KDR, HAS2, PTGDS, COL12A1, FBLN2, AFP, KRT19, PCOLCE, AGT, ADAMTS13, SCARB2, B2M, OPTC, RPS19, DPYD, C1R,
SCARB1, ACE2, LDLR, F12, GGT1, IL13, MGAM, DECR1, KRT14, SDC1, MMP10, VASP, LOXL3, GGT2P, TLR4, CXCL1, LAMA2, NPHS1, COL15A1, NOTCH1, JAK2, VEGFC, ADAMTS1, PLA2G1B, PPIB,
FGFR3, DLX5, MATN2, SERPINF2, IGF2, PRELP, ILK, PTH1R, TGFBI, CCN1, CTSL, LAIR1, LAX1, GPX1, TGM2, CDH5, SLC45A2, FCN3, MYH11, TAGLN, C1QA, CHI3L1, PTGIR, ITGA3, THPO,
MMD, LTF, MIA, CTSG, FGF23, ITGAV, SHBG, ACTA1, IL2, COL19A1, TJP1, RDH11, F5, CTSD, FBLN1, KRT10, LOXL4, KRT18, RXFP1, CYP2E1, GPX4, ZNF469, GPX5, ADRA1D, CNMD,
ITGB4, CCN3, GFAP, MEPE, FBXL20, HRAS, LAIR2, KRT3, PDGFRB, MCAM, SMTN, EGR1, P4HA1, CTHRC1, MTOR, AGER, FTH1, FKBP10, FGFR2, AHSG, ADIPOQ, HMOX1, RECK, P4HB, COL5A3,
PROM1, HRH2, SCX, PTCH1, DPT, IGFBP5, SELE, NOX4, MASP1, LYVE1, LRP5, CLEC1B, MASP2, GRB2, STAT6, MPV17, FGFR1, KLK3, AKR1B1, FCN1, LOXL1, MMP19, TNFRSF1A, DPP4, THBD,
PTGES, F7, FBL, FTL, COL27A1, MUC1, NPPB, CDH11, IDO1, CD40, HSPG2, CSN2, NANOG, ADM, CXCL10, ETS1, MBTPS1, GCG, CCL5, CCR1, CILP, MSTN, NCAM1, CXCR3, RETN,
RLN1, WNT5A, TG, IGF1R, CALCR, MB, B3GAT1, MYLK, LALBA, ANGPT2, SP1, C5AR1, JAG1, FBN2, CDC42, WNT3A, SHH, ENO2, COL25A1, GP1BA, EPYC, NES, LAP3, CXCR4, LARP6,
ASPN, ERBB2, CST3, P4HA2, NPR1, ROCK1, IGFBP1, UTS2, CD9, GUCY2C, BAX, HLA-C, HTRA1, TAC1, GP9, BSG, TBX21, RETNLB, KRT8, CCL11, KLKB1, CD63, MSX2, SFTPC, TLR2,
SELL, MYOCD, TSKU, CCL13, CXCR2, IFNA1, MYOD1, FANCL, VEGFB, PRL, VSX1, SMAD5, ITGB2, CCL4, CYP11B2, CCR5, COCH, BDNF, TINAG, CCL18, PAX1, SLC2A1, COL6A5, TTN, FCGR2A,
IRS1, PGR, TERT, ESR2, STAT1, KRT12, EIF2AK3, POMC, KIR2DL2, CD151, COX5A, NGFR, OCLN, HACD1, ZNF384, BCHE, ITGB8, ROCK1P1, MYOG, CALD1, F9, LEPR, FRZB, LTBP1, ADAMTS2,
SERPINB1, S100A9, PDE5A, SLC25A16, MMP11, NOS2, CEMP1, IL11, HMGB1, TFG, CD47, CAV1, PRSS1, CLEC4D, GAS6, SEMA3A, CADM1, PSMC6, COL24A1, ITGB6, MRC1, DNAH8, CD69, PREP, FST,
LGALS1, MBP, MMP28, PTGER4, NPPC, DAG1, GSTA3, GREM2, GATA4, LAMC2, NR3C1, FGF9, MIR21, ITGAL, PTEN, CCN4, TLL1, CP, AEBP1, HNF4A, GSTA4, GSTA2, RNASEH2A, CD86, FASLG,
GUSB, FBLL1, GSTA1, OMD, PDGFC, LMX1B, PTPN11, PIK3C2A, FURIN, ITGA10, GDNF, TWIST1, C3, PRDM5, CDKN1A, GLI1, SDC3, NF1, AMBN, PHEX, NAMPT, PDPN, MAP2K3, ADAMTS14, ZHX2,
CALM1, SDC4, ITGB7, CALM2, INSR, LPL, SERPINF1, CFD, CALM3, PROS1, FOXF1, NPHS2, CTSC, GDF10, F2RL1, CCN6, AR, ARG1, SRF, SFRP1, HSD11B2, ENAM, FGF10, CALR, SIRT1,
GH1, ENG, SOCS3, PRIMA1, BTK, OPLAH, IFITM5, PTN, PRTN3, RARA, IGFBP2, F13A1, C1QBP, KHDRBS3, LAMC1, HAS1, SMAD6, DUOX1, CREB3L2, FAP, FLNA, VIP, COL22A1, HGD, SFN,
ITGA11, GPI, CDKN2A, TSHR, ID1, CSF1R, IL18, KRT7, PLA2G4A, MATN4, LCP2, PTK2, CD163, IGFBP7, CTRL, HDAC9, NCF1, CXCL5, FBLN5, FGF4, CCL20, IFNA2, F10, HMGA2, CEBPB,
PDGFRA, DUOX2, DCLK3, HEBP1, MIF, CFB, APCS, OLR1, ANG, COLEC10, NELFCD, P3H2, CD19, APOB, ABCB4, APOA1, IL3, WNT10B, TBX1, PKM, OTOL1, SST, DMD, TGM4, CREB1,
ALOX5, SMURF2, UMOD, HMGCR, MUSK, MYH6, NOTCH4, SOD3, MMP17, COLGALT1, LYN, MCM8, IL32, CA2, NFKBIA, ACTA2, TAP1, FUT4, MPL, TSLP, CBS, PDGFD, CYP2B6, CABIN1, CYP1A1,
MUC5B, CHRD, MME, PPARA, MKI67, HSPA4, BLMH, CXCR1, GDF2, RPS6KB1, C1QC, JAK1, NFAT5, PDXK, TGM1, FBRS, HLA-DRB4, KL, LAMB3, KRT13, ICAM2, CLDN1, PEAR1, GJB6, TRIM37,
AOC2, HPR, NELL1, OAT, ADCY2, SERPINA1, VIL1, CAST, CYBA, FCGR2B, PLA2G2A, PDE9A, TYRO3, RNASE3, TTR, LCN2, CD80, CREB3L1, ADAMTS12, IGHV3-30, MMP20, MKX, CCL7, TECTB, KRT1,
FSTL1, CR1, COLEC12, TFPI, P2RX1, LATS1, SOX2, RAP1B, FGF18, PAX6, MARK3, ALK, PARP1, ANGPTL4, TNNT2, ADAM10, CXCL13, HAND2, FYN, MYD88, SCGB1A1, CSNK2B, CA10, APOH, IL6R,
WT1, COLGALT2, NAAA, COLEC11, ANXA2, SLC26A2, PAX2, JMJD6, ADIPOR1, WNT1, SLPI, PROX1, NPS, CLDN7, IL23A, LEF1, CSF1, PKD1, KRT15, PRSS3, ROCK2, TPM1, BMPR2, HPSE, CCBE1,
GSN, CNR1, MSX1, FABP4, GLI2, GATA3, NRP1, NFATC1, CCR7, DES, FOSL1, MYH9, MLX, COL21A1, MMP15, CYP3A4, SPHK1, GREM1, SFRP2, TUBA1B, CXCL2, HAS3, JUND, ADA, TFRC,
MFAP5, MFAP2, SRPX2, FDCSP, THBS4, TAT, ABCG2, BMP5, ADAMTS9, POU2F3, HLA-DRB1, ADGRG1, ALOX12, ARHGEF1, LTA, DSEL, NOTCH3, HEY1, KRT4, KRT5, ADAM17, CD5, ATP6AP2, NCF1C, MDK,
IL1R1, RPSA, S100A8, HACL2, GRAP2, TLR9, PLCG1, ADORA2A, KLF6, CDK2, C1QTNF1, PTPN12, HLA-DQB3, CDK4, CXCL6, GNAS, HYAL2, BCL2, CDKN1B, RFX5, CYGB, VASH1, NOX1, DLK1, CXCL9,
MPIG6B, KLK1, TNFSF10, HP, PCOLCE2, FGF5, PPP1R12A, LPO, IL7, MYOC, EPHB4, HABP2, SPP2, C5, MMP26, LTBP2, ENO1, RET, ADAM9, PTPRD, AREG, AMBP, IFNB1, PYCR1, MIA3,
CLEC12A, FRAS1, GAST, HAVCR1, CARD17P, PLN, TXNL1, KLF4, MYBL2, PYCR2, ANXA7, ZEB1, LORICRIN, CERT1, PDE4A, NTN1, DSP, GNRH1, PYCR3, GFER, GHRL, PTPRO, JUNB, CD276, AOC3,
WNT9A, SLC23A2, CX3CL1, COL6A6, TNFRSF12A, CTTN, CXCL11, CFH, PTPN3, SERPINA4, EFNB2, CCR3, CD109, AMTN, HCK, BMP8B, RUNX1, PDGFA, ID2, SH3BP2, CCR4, KNTC1, AXL, COL16A1, ANGPTL2,
CTLA4, HPSE2, PTPN22, IFITM2, SYP, SIX1, PTGIS, PADI4, RRAS, MRAP, SMAD9, PROCR, KLK8, KLF10, CNTF, DNM2, CLEC2A, TLR3, BOC, CX3CR1, ALCAM, CHRFAM7A, CSPG4, HAND1, CSH2,
SERPING1, SHC1, ECM1, EFEMP1, MTHFR, CTF1, MNX1, TNNI3, LTBP3, SYNPO, EFS, TNFRSF18, TGFBR3, TMEFF2, NFE2L2, CHST6, KRT16, TGFA, CD58, EFNB1, SPOCK3, KYNU, SGPL1, MYLK3, DLL1,
GRP, CD200, FLT4, NRAS, UCMA, TIE1, EDNRB, FREM1, ANTXR2, CHI3L2, PLEK, IL2RA, ODC1, TUFT1, CRK, KITLG, IL5, NAA50, SULT2A1, EMILIN1, C1QB, ANXA1, FBN3, NTF3, CFAP74,
PRODH, CCL19, HEY2, PTPA, TMSB4X, MMRN2, CCR6, ADAM12, SRGN, SPOCK2, BMPR1A, MAPK1, TWIST2, B4GALT7, CASP8, KAT5, MLANA, DSG3, VAV1, P4HA3, MRTFA, GHR, DMP1, CHST5, HSD3B1,
MIB1, GSK3B, AQP1, EXT1, FANCB, CBLIF, KRAS, CNN1, PAPLN, TYMP, ANTXR1, ADAM15, ROBO2, HOXD3, CXCR5, PTGFR, MAG, GCFC2, CALCRL, NT5C1A, LPP, CD24, SEMA3C, TRPC3, IL22,
HOXA11, NT5E, STAT4, HLA-DRB5, ZEB2, CTSH, PTAFR, TRIM47, PTPRC, TRIAP1, AGTR2, HDAC4, XDH, ADRB1, PRSS21, TNFSF13B, MAPK11, MIXL1, PTPRN2, PPIG, ESM1, YBX1, GPANK1, CCL17, IL18BP,
CASP9, B3GNT7, CASR, MMRN1, PHYH, CXCL16, LMNA, BLOC1S6, AHR, CD83, SNAI1, SELPLG, WNT7B, PDHX, AMH, PAX7, DSG1, SAG, IL15, PI3, CCL21, NOTCH2, TUBA1A, REL, HSPD1,
GAP43, CEBPD, ACCS, FGD1, FOSB, HDAC2, CSH1, SEC23A, HMMR, SFTPA1, CHST2, DDAH2, PROC, TNFRSF11A, HLA-G, CERCAM, B3GALT6, MCRIP2, KLK11, CPB2, ATP12A, TH, ATP4A, GOLPH3, ACKR5,
KLF5, SCGB1D1, EFEMP2, CNTN1, BCAN, PIK3CG, ITGA8, ADIPOR2, SLC7A4, TMEM38B, HRH4, PRSS58, FZD1, CRIM1, UBA52, ENPP1, LAMA3, GPNMB, RLN2, CAPNS1, C1QTNF5, TYK2, SERP1, HSP90AA1, GPC3,
SHC4, GJC1, GSR, ERBB3, MAPKAPK2, PAX3, BCKDHA, NFIC, LRP2, SERPINE2, P4HTM, FREM3, CD81, GAL, CLEC3B, HOXA4, LRRC17, CRYM, NPR2, GSPT1, SRGAP2, C6, CEMIP, ITM2A, C11orf58,
JAM2, RPL23, CNDP1, RAB42, ITM2C, CHRND, MUSTN1, CRABP1, MAFB, SMG8, FRK, PKDCC, LSAMP, CFC1, FNDC1, ZNF627, CHRNG, LAMA1, FOXJ1, H2BC15, WNT7A, CARD10, IL26, S100A1, PKP1,
UBL7, EMILIN2, CARD16, KRT17, TXNDC9, SLC20A2, TNFAIP6, GDF11, MTHFD2, PLA2G5, TNFAIP2, UBIAD1, MYOF, THBS3, GSTK1, CDK13, IL33R, KRTAP1-1, SULF1, SHOX2, CBLN1, CD3G, S100B, GC, TPBG,
TINAGL1, EFNA3, TFAP2A, MAMDC4, IGBP1, FOXA3, KLF9, HHIPL2, ARHGAP4, ESD, MRI1, REM1, CNDP2, UBB, TSPY1, EXT2, DGKZ, TSPY3, TSPY10, EMCN, TFPI2, CDK6, TUBB, MEF2C, B3GLCT,
HYAL1, NUPR1, IFNA6, ADH1B, CLDN4, RENBP, KLK14, RAB3B, GLDN, LAMA5, FZD7, APOD, ITGA7, TNNC1, TRAM2, ASTL, ASNS, NEU2, ITM2B, POLR2H, SP3, CCN5, SCIN, BUD31, MC3R,
ADCY9, CD74, CSRP3, HOXB2, CPN1, BHLHE40, HCCAT5, PAPPA, SOX4, ITIH2, ETV5, PCBP3, KCNAB2, RBP2, EMX2, GIPR, CCNG2, CYP19A1, PLA2R1, WNT11, PCDH11Y, PCDH11X, NFYA, CPA5, TSPAN2,
HOXA3, HOXB3, MAP3K5, PHF1, NFASC, TNS1, ANO1, CLEC2B, NRCAM, HBE1, LHB, MFRP, H3C13, H3C14, H3C15, ZNF423, PGC, CDC7, RCOR2, GPC1, HNRNPA2B1, MIR98, CHRM2, PPARGC1A, TC2N,
ALX1, TECR, CYP27B1, SMARCD3, ENPEP, CDC25C, TAC4, TSC22D3, IGHA1, CRYAB, POU2AF1, ALPI, PRDX2, CTNNA3, GDF15, ZC3HC1, GPR15, ATG4C, SLC16A3, ESRP1, ERCC2, GNRH2, PRKAR1A, IRF6, MPHOSPH9,
PTH2R, SIN3B, STC1, FGF6, TNNI2, CFL1, ERAS, TRPS1, IER3, PRG1, NMUR1, CIITA, MTM1, HEMGN, PGM5, CTBS, ACVR1, B4GALT1, SAT1, SEMA5A, ANXA6, TMTC1, STAT2, SOCS2, CD99,
DYSF, PAK2, SLC39A13

Gene set: collagen trimer
A protein complex consisting of three collagen chains assembled into a left-handed triple helix. These trimers typically assemble into higher order structures. (Gene Ontology, GO_0005581)
